GO term: selenotransferase activity
Species: Canis lupus familiaris
Database: Gene Ontology annotations
Description: Catalysis of the transfer of a selenium-containing group from one compound (donor) to another (acceptor).
Identifier: GO:0016785
Synonyms: transferase activity, transferring selenium-containing groups
Parent terms: is a transferase activity
Child terms with annotated genes: O-phosphoseryl-tRNA(Sec) selenium transferase activity (1)
Aspect: molecular function
Evidence codes: IEA electronic annotation

Genes annotated directly (1):
- SEPSECS (Sep (O-phosphoserine) tRNA:Sec (selenocysteine) tRNA synthase): enables, IEA
